PMC7944035 F1
Homo sapiens, Enrichr library PFOCR Pathways 2023

Study: PMC7944035
Set type: genes read from a pathway figure of a published paper
Resource: https://pfocr.wikipathways.org/

Genes (13):
MAK, TLR2, SMAD2, IL22B, STAT3, SMAD1, IGF1, AK1, MYD88, NLRP3, TLR4, IL22, IRF3
